# MRNA Catabolic Process (GO:0006402)

Organism: Homo sapiens
Source: Enrichr library GO Biological Process 2026
Set type: genes annotated to a Gene Ontology biological process
Resource: http://www.geneontology.org/

Genes (57):
AGO1, AGO3, AGO4, BICC1, CNOT10, CNOT3, DCP2, DDX5, DHX34, DIS3L, DIS3L2, DXO, ERN1, EXOSC10, EXOSC2, EXOSC3, EXOSC4, EXOSC5, EXOSC9, HSPA1A, HSPA1B, LSM14B, LSM2, LSM5, LSM6,
METTL16, MRTO4, MTDH, NANOS2, NBAS, NBDY, NOCT, NUDT12, NUDT16, NUDT16L1, PDE12, PNPT1, POLR2G, RC3H1, RIDA, RNH1, SKIC2, SKIC3, SKIC8, SLFN14, SND1, SUPV3L1, THRAP3, TUT1, TUT4,
TUT7, UPF1, XRN1, XRN2, YTHDF2, ZFP36, ZFP36L2
